SCRT2 (scratch family transcriptional repressor 2)
Homo sapiens, ChEA3 tissue library, lymphatic

Content: genes co-expressed with the factor in samples of this tissue

Co-expressed genes (300):
OR5BP1P, EIF4A1P1, PCDH17, RP11-136F16.2, OR5AO1P, RP11-648L3.1, INSR, PITPNM3, OR5G1P, TMTC1, ITGA1, OR5BQ1P, OLFML2A, STAB2, NDST1, AC136896.2, PDGFRA, RP11-759A9.2, C2CD2, PEAK1, PCDH7, TBCAP2, NUP58P1, ETS2, RP11-185O21.1,
NAT8B, OR2AJ1, CDH4, RP11-335M9.1, NAV3, SYNE1, MAFB, SDK1, RNFT1P2, C1QB, RP11-93M12.1, WSCD1, FRMD3, SLC16A9, RP11-526I8.2, ARHGEF40, RTN1, CD163, MTCYBP23, CCDC166, IL1R2, AFAP1L2, CD36, AP2A2, RP11-676B18.2,
RP11-807H22.6, GBA3, SERPINA5, OR5G3, APLNR, NOS3, RP3-400B16.2, CDH11, SLC40A1, EPHA8, LAMC3, RP11-187E13.3, RP11-572H4.1, SEMA3D, RP11-399F4.1, PLXNB2, RP11-925D8.3, RP11-62G11.1, RP11-1110J8.1, RP11-844P9.4, AIF1L, PTGER4P2, RAPGEF5, MTND5P32, PTPRH,
PRR5L, RP11-848G14.5, ADAM32, STAB1, VCAM1, FBXO15, SH3BP2, CCNG1P1, PTPRB, FAM110B, VSIR, ADAMTS5, CEACAM4, SNTG1, EPHA7, AQP9, OR52P2P, MESTP1, AC004945.1, DOCK5, TGFBR3, KAZN, GOT2P1, TPO, EPPK1,
RP11-313C15.2, CSF1R, DAAM2, MGAM, TIMP3, IGHG2, DENND1A, RNF149, SPIC, FLYWCH1P1, WDFY3, PLVAP, OR51R1P, HSPA8P16, LRRC25, ABCD1P3, AC010731.6, CSF3R, CTD-3187F8.15, TNS1, GATA6, CD5L, OR5AK4P, SLCO2B1, NTN4,
PTGER4P3, HAUS1P3, P2RY6, RBMS1P1, TAS2R40, C1QC, LRP1, IL34, ARHGAP28, LRFN2, MTCO2P5, SIGLEC11, RP11-809H16.3, CRHBP, GFRA2, NKX2-3, NR5A1, SLIT2, AC018712.2, CD163L1, RPS12P24, RP11-652G5.2, MEGF9, SLC6A6, PGAM1P5,
ABCD1P5, SNX18P4, TNS3, BPIFA3, CEBPD, DYSF, WDR86, MMP8, MYO5BP3, ADRA1B, IRAK3, JDP2, ABLIM2, CFAP91, AC073850.6, PTGER1, PSD3, RP11-94P14.1, FAM222A, RP11-712L6.8, RP11-169K17.2, SDC3, MS4A7, HSPE1P19, PCSK6,
RP11-61D1.2, NAIP, RP4-725K1.1, RNF150, IGHV4-55, GSDMC, RP1-229K20.8, IGSF21, SCUBE1, CCM2L, LRMDA, AC008984.7, SOAT2, KLHL2, HAUS1P1, CRIPTO, CH17-262H11.1, ZNF516, PDLIM2, SNX2P2, NCF2, P3H2, NKX2-5, NLRC4, OLFM4,
TCHH, KCNT1, MCF2L2, HYAL2, MTRF1LP2, IGF2R, HSPE1P21, P2RY13, RP1-229K20.9, FGF12, CEACAM8, OPCML, RP11-393K12.4, MEFV, CCDC169, LILRB3, LIPA, CD177, IFNK, CLIC5, TBXAS1, ADAMTS2, RGS18, RP11-1057N3.2, OR5G5P,
ACSL1, CXCR2, GAA, SLC11A1, NANOGP8, PPP1R3G, MCOLN1, ADGRE2, RAB11FIP5, PADI2, SPATA13, TMEM248P1, MERTK, CR1, AC005102.1, KCNJ5, CXCR1, HLFP1, RP3-340B19.5, KRT8P20, RP11-40C6.2, LRRK2, LDLRAP1, SPTLC3, USP15,
ZZEF1, SNX18, FPR1, RP13-52K8.1, TNFRSF10C, VNN2, TLN1, CREB5, OR2X1P, PCNX1, RP11-373N22.4, FCGRT, RAPH1, VNN3P, CD302, ZEB2, LRP4, SNTG2, RP11-278J20.2, SHANK3, RNF144A, SORL1, TIGD1, GP1BB, KALRN,
TPRXL, B4GALNT2, ITGA2B, SECTM1, LILRB5, NOX5, ARAP1, AP000857.2, RP11-471M2.4, AC004069.1, PLXNC1, SIRPB2, CCL24, RP11-19J5.1, RP11-338C15.2, ZMIZ1, RGL1, PRELID3BP8, MEST, MRGPRE, RP11-115P21.1, SELENOP, FCGR3B, GRN, RP11-99E15.3
